Organism: Homo sapiens
Source: Rat Genome Database disease ontology annotations
Evidence codes: EXP inferred from experiment; IAGP association of genotype and phenotype

Genes annotated directly (17):
- ABCA4 (ATP binding cassette subfamily A member 4): IAGP from ClinVar PMID:11017087
- ABCB1 (ATP binding cassette subfamily B member 1): EXP from CTD PMID:21840870
- CHD8 (chromodomain helicase DNA binding protein 8): IAGP from ClinVar PMID:25741868
- DNASE1L3 (deoxyribonuclease 1L3): IAGP from ClinVar PMID:25741868
- IFNA2 (interferon alpha 2): EXP from CTD PMID:8759893
- IFNG (interferon gamma): EXP from CTD PMID:3091246
- KCNA1 (potassium voltage-gated channel subfamily A member 1): IAGP from ClinVar PMID:28492532
- LAMA1 (laminin subunit alpha 1): IAGP from ClinVar PMID:25741868
- MSH6 (mutS homolog 6): IAGP from ClinVar PMID:23104009
- NOTCH3 (notch receptor 3): IAGP from ClinVar PMID:25741868
- OPRM1 (opioid receptor mu 1): EXP from CTD PMID:27192616
- POMC (proopiomelanocortin): EXP from CTD PMID:11141589
- SPOP (speckle type BTB/POZ protein): IAGP from ClinVar PMID:25741868
- TAF1 (TATA-box binding protein associated factor 1): IAGP from ClinVar
- TNF (tumor necrosis factor): EXP from CTD PMID:10379864
- TNFRSF10A (TNF receptor superfamily member 10a): EXP from CTD PMID:19652058
- TUBB (tubulin beta class I): IAGP from ClinVar PMID:23246003

Disease: Nausea
An unpleasant sensation in the stomach usually accompanied by the urge to vomit. Common causes are early pregnancy, sea and motion sickness, emotional stress, intense pain, food poisoning, and various enteroviruses.
Identifier: DOID:9004751
Parent terms: is a Digestive Signs and Symptoms
